Camurati-Engelmann disease
Homo sapiens, DISEASES (Jensen lab), knowledge channel; confidence from 1 to 5

An osteosclerosis characterized by the cortical thickening of the diaphyses of the long bones.

Identifier: DOID:4997
Synonyms: CAEND; Camurati-Engelmann syndrome; CED; diaphyseal dysplasia; diaphyseal hyperostosis; Engelman's disease
Parent terms: is a monogenic disease; is a osteochondrodysplasia; is a osteosclerosis

Genes annotated directly (1):
- TGFB1 (transforming growth factor beta 1): confidence 5, MedlinePlus
